# CRAL bd TRIO C

Organism: Homo sapiens
Source: Enrichr library Pfam InterPro Domains
Set type: genes whose proteins contain a domain or belong to a family
Resource: ftp://ftp.ebi.ac.uk/pub/databases/interpro/

Genes (12):
CLVS1 CLVS2 IPR001251 MOSPD2 PTPN9 RLBP1 SEC14L2 SEC14L3 SEC14L4 SEC14L5 TTPA TTPAL
